# Exc L2 Lamp5 Kcng3 (id:193)

Organism: Homo sapiens
Source: Enrichr library HuBMAP ASCT plus B augmented w RNAseq Coexpression
Set type: marker genes of a cell type
Resource: https://hubmapconsortium.github.io/ccf-asct-reporter/

Genes (97):
- ABCC8 (ATP binding cassette subfamily C member 8)
- ACTL6B (actin like 6B)
- ADCYAP1R1 (ADCYAP receptor type I)
- ADGRB3 (adhesion G protein-coupled receptor B3)
- AMER3 (APC membrane recruitment protein 3)
- AP3B2 (adaptor related protein complex 3 subunit beta 2)
- ASXL3 (ASXL transcriptional regulator 3)
- ATCAY (ATCAY kinesin light chain interacting caytaxin)
- ATP2B3 (ATPase plasma membrane Ca2+ transporting 3)
- CACNA1B (calcium voltage-gated channel subunit alpha1 B)
- CADPS (calcium dependent secretion activator)
- CDK5R2 (cyclin dependent kinase 5 regulatory subunit 2)
- CELF3 (CUGBP Elav-like family member 3)
- CELF4 (CUGBP Elav-like family member 4)
- CHGA (chromogranin A)
- CHGB (chromogranin B)
- CHRNA7 (cholinergic receptor nicotinic alpha 7 subunit)
- CHRNB2 (cholinergic receptor nicotinic beta 2 subunit)
- CHRNB4 (cholinergic receptor nicotinic beta 4 subunit)
- CLVS2 (clavesin 2)
- CNTNAP5 (contactin associated protein family member 5)
- CPLX2 (complexin 2)
- CTNNA2 (catenin alpha 2)
- DCX (doublecortin)
- DGKB (diacylglycerol kinase beta)
- DUSP26 (dual specificity phosphatase 26)
- ELAVL3 (ELAV like RNA binding protein 3)
- ELAVL4 (ELAV like RNA binding protein 4)
- ESRRG (estrogen related receptor gamma)
- FAM135B (family with sequence similarity 135 member B)
- FAM163A (family with sequence similarity 163 member A)
- FAM163B (family with sequence similarity 163 member B)
- FEV (FEV transcription factor, ETS family member)
- FRRS1L (ferric chelate reductase 1 like)
- GABRB3 (gamma-aminobutyric acid type A receptor subunit beta3)
- GDAP1L1 (ganglioside induced differentiation associated protein 1 like 1)
- GNG4 (G protein subunit gamma 4)
- GRIA4 (glutamate ionotropic receptor AMPA type subunit 4)
- HTR1E (5-hydroxytryptamine receptor 1E)
- INSM2 (INSM transcriptional repressor 2)
- ISLR2 (immunoglobulin superfamily containing leucine rich repeat 2)
- KCNB2 (potassium voltage-gated channel subfamily B member 2)
- KCNC1 (potassium voltage-gated channel subfamily C member 1)
- KCNK3 (potassium two pore domain channel subfamily K member 3)
- LHFPL4 (LHFPL tetraspan subfamily member 4)
- LOC101927668
- LRRTM1 (leucine rich repeat transmembrane neuronal 1)
- LSAMP (limbic system associated membrane protein)
- MYT1 (myelin transcription factor 1)
- MYT1L (myelin transcription factor 1 like)
- NELL1 (neural EGFL like 1)
- NOL4 (nucleolar protein 4)
- NRXN1 (neurexin 1)
- OLFM3 (olfactomedin 3)
- OPRD1 (opioid receptor delta 1)
- PAK3 (p21 (RAC1) activated kinase 3)
- PAK5 (p21 (RAC1) activated kinase 5)
- PCSK2 (proprotein convertase subtilisin/kexin type 2)
- PHOX2A (paired like homeobox 2A)
- PHOX2B (paired like homeobox 2B)
- PLPPR5 (phospholipid phosphatase related 5)
- PTPN5 (protein tyrosine phosphatase non-receptor type 5)
- RAB3C (RAB3C, member RAS oncogene family)
- RIMBP2 (RIMS binding protein 2)
- RIPPLY2 (ripply transcriptional repressor 2)
- SCG3 (secretogranin III)
- SCN3B (sodium voltage-gated channel beta subunit 3)
- SCRT1 (scratch family transcriptional repressor 1)
- SERTM1 (serine rich and transmembrane domain containing 1)
- SLC18A3 (solute carrier family 18 member A3)
- SLC7A14 (solute carrier family 7 member 14)
- SNAP25 (synaptosome associated protein 25)
- SNAP91 (synaptosome associated protein 91)
- SORCS1 (sortilin related VPS10 domain containing receptor 1)
- SRRM4 (serine/arginine repetitive matrix 4)
- ST8SIA3 (ST8 alpha-N-acetyl-neuraminide alpha-2,8-sialyltransferase 3)
- STMN2 (stathmin 2)
- STMN4 (stathmin 4)
- SULT4A1 (sulfotransferase family 4A member 1)
- SV2C (synaptic vesicle glycoprotein 2C)
- SVOP (SV2 related protein)
- SYP (synaptophysin)
- SYT4 (synaptotagmin 4)
- TMEM108 (transmembrane protein 108)
- TMEM130 (transmembrane protein 130)
- TMEM151B (transmembrane protein 151B)
- TMEM179 (transmembrane protein 179)
- TMEM196 (transmembrane protein 196)
- TMEM229A (transmembrane protein 229A)
- TNR (tenascin R)
- TTBK1 (tau tubulin kinase 1)
- UNC5C (unc-5 netrin receptor C)
- UNC79 (unc-79 subunit of NALCN channel complex)
- UNC80 (unc-80 subunit of NALCN channel complex)
- VSTM2A (V-set and transmembrane domain containing 2A)
- ZDHHC22 (zDHHC palmitoyltransferase 22)
- ZNF536 (zinc finger protein 536)
